# GO0001191 rna polymerase ii transcription factor binding transcription factor activity involved in negative regulation of transcription

Organism: Homo sapiens
Source: miEAA, miRWalk GO mature

microRNAs (25):
hsa-let-7e-5p, hsa-miR-100-5p, hsa-miR-106b-5p, hsa-miR-125b-5p, hsa-miR-1301-3p, hsa-miR-151a-5p, hsa-miR-16-5p, hsa-miR-186-5p, hsa-miR-193b-3p, hsa-miR-196a-5p, hsa-miR-23b-5p, hsa-miR-320a-3p, hsa-miR-324-3p, hsa-miR-324-5p, hsa-miR-328-3p, hsa-miR-331-3p, hsa-miR-335-5p, hsa-miR-423-3p, hsa-miR-454-3p, hsa-miR-615-3p, hsa-miR-769-5p, hsa-miR-877-3p, hsa-miR-92a-3p, hsa-miR-935, hsa-miR-941
